Organism: Homo sapiens
Source: ENCORI (starBase), predicted sites supported by Argonaute CLIP-seq

Targets (1636):
AARS1, ABCA1, ABCC5, ABCD3, ABCF2, ABHD12, ABHD13, ABHD14B, ABHD17C, ABHD2, ABI1, ABI3BP, ABL2, ABLIM1, AC009779.3, AC012213.5, AC068896.1, AC093884.1, AC098850.3, AC132217.2, AC136475.9, ACAP2, ACOX1, ACTR1A, ACTR3,
ACVR2B, ACVRL1, ADAM10, ADAM19, ADAMTSL1, ADARB2, ADCY3, ADCY9, ADD1, ADD3, ADGRG6, ADGRL4, ADI1, ADM, ADO, ADRA2A, ADRB1, AFAP1, AFF1, AFF3, AFF4, AGFG1, AGGF1, AGO1, AGO4,
AGPAT5, AHCTF1, AHCYL1, AHR, AICDA, AIDA, AIFM1, AKAP10, AL121758.1, AL592490.1, ALDH1A3, ALG10, ALG10B, ALKBH3, AMOTL2, ANAPC13, ANGEL2, ANGPTL2, ANK3, ANKIB1, ANKRA2, ANKRD13C, ANKRD46, ANP32E, ANTXR1,
ANXA7, AP000295.1, AP000944.5, AP1AR, AP1G1, AP1M2, AP1S3, APH1B, APLP2, APMAP, APPL1, ARCN1, ARF1, ARFGEF2, ARG1, ARHGAP24, ARHGAP29, ARHGAP31, ARHGAP5, ARHGEF10, ARHGEF17, ARID1B, ARID3A, ARID5B, ARIH1,
ARIH2, ARK2N, ARL1, ARL10, ARL2BP, ARL5B, ARMC1, ARMCX5-GPRASP2, ARPC2, ARPP19, ARRDC3, ARRDC4, ASAP1, ASB1, ASB7, ASF1B, ASH1L, ASPH, ASXL2, ATAD2B, ATF7IP, ATL3, ATMIN, ATN1, ATOSA,
ATOX1, ATP10D, ATP11C, ATP13A3, ATP2A2, ATP2B1, ATP2B4, ATP5MC3, ATP5MJ, ATP5PB, ATP6V0A2, ATP6V1A, ATP6V1B2, ATP6V1H, ATP7B, ATP8B1, ATP8B2, ATRNL1, ATRX, ATXN1, ATXN7, AURKA, AUTS2, AXL, AZIN1,
B4GALT1, BAG5, BAK1, BASP1, BAZ2A, BAZ2B, BCAT1, BCAT2, BCL10, BCL11A, BCL11B, BCL2L11, BCL7A, BCL9, BICC1, BICD2, BLTP1, BLTP3A, BLZF1, BMAL2, BMP2K, BMPR2, BOD1L1, BPNT2, BRD3,
BRMS1L, BRPF3, BRWD1, BSDC1, BSN, BTBD2, BTG1, BTG2, BZW1, C11orf24, C19orf12, C21orf91, C2orf69, C4orf46, C5orf24, C6orf120, C6orf62, CACNA1I, CACNA2D1, CADM2, CALCOCO2, CALD1, CALM3, CALU, CAMK1D,
CAMK2A, CAMTA1, CAND1, CANX, CAPRIN1, CAPRIN2, CASD1, CASP3, CAVIN2, CBFB, CBL, CBLN4, CBR4, CBX4, CCAR1, CCDC117, CCDC144A, CCDC186, CCDC71L, CCDC85A, CCDC85C, CCL22, CCNC, CCND1, CCND2,
CCNE2, CCNG1, CCSER2, CCT6A, CD276, CD2AP, CD44, CD46, CD47, CD55, CD59, CD69, CD9, CDC27, CDC37L1, CDC42, CDC42BPA, CDC42EP2, CDC42SE2, CDC6, CDH1, CDH13, CDK13, CDK16, CDK5R1,
CDK6, CDKN1A, CDKN1B, CDR2L, CEBPA, CEBPB, CELF2, CEND1, CENPF, CENPK, CENPN, CEP135, CEP20, CEP350, CERK, CFAP263, CFL2, CGGBP1, CHCHD10, CHD9, CHERP, CHGA, CHIC1, CHKA, CHML,
CHMP7, CHP1, CHRM2, CHST12, CHTOP, CIAO2A, CIC, CIDEC, CILK1, CISD2, CKMT1B, CLCC1, CLCN5, CLDN11, CLDN12, CLGN, CLIC4, CLK3, CLN8, CLSPN, CLTA, CLTC, CMBL, CMTR2, CNEP1R1,
CNIH1, CNKSR2, CNKSR3, CNNM4, CNOT2, CNOT4, CNOT6, CNR1, CNRIP1, CNTN1, CNTNAP1, COG3, COL12A1, COL19A1, COL1A2, COL27A1, COL4A1, COL5A1, COPS2, COX20, COX8A, CPD, CPEB2, CPEB3, CPEB4,
CPLX1, CPNE3, CPSF2, CPSF6, CPTP, CREB1, CREB3L2, CREB5, CREM, CRKL, CSF3, CSMD1, CST3, CTDSPL, CTDSPL2, CUL4A, CUTC, CUX1, CXCL5, CXorf38, CXXC5, CYLD, CYRIB, DAAM1, DAB2IP,
DACT1, DAG1, DBT, DCAF6, DCAF8, DCLK1, DCN, DCP1A, DCP2, DCUN1D4, DDHD2, DDI2, DDIT4, DDX3X, DDX3Y, DENND11, DENND1B, DENND4B, DENND5B, DENND6A, DHFR, DHTKD1, DICER1, DIDO1, DIRAS1,
DKK1, DKK3, DLST, DMD, DMXL1, DNAAF9, DNAJB12, DNAJB9, DNAJC27, DNAJC30, DNAJC5, DNM1L, DOCK5, DOCK9, DORIP1, DPY19L4, DPY30, DPYSL2, DPYSL3, DSC3, DSEL, DST, DSTYK, DUS2, DUSP1,
DUSP10, DUSP5, DUSP6, DYNLT3, DYRK2, E2F3, E2F7, EDEM1, EDEM3, EDIL3, EEA1, EEF1AKMT2, EEF1E1, EEF2K, EEIG1, EFNA5, EFNB2, EFNB3, EFR3A, EGFL7, EGFR, EGR1, EGR2, EID2B, EIF1,
EIF1AX, EIF2AK2, EIF3J, EIF4G2, EIF5, EIF5B, ELK4, ELL2, ELOA, ELOVL4, ELOVL6, EMB, EMCN, EML4, EN2, ENPP4, ENTPD4, ENTPD5, EP300, EP400, EPB41L3, EPB41L4A, EPC2, EPDR1, EPG5,
EPHA4, EPN2, EPS8, ERBIN, ERGIC2, ERLIN2, ERP44, ERRFI1, ESM1, ESR1, ESRP1, ETAA1, ETS1, EVI5, EVX2, EXOC3, EXOC5, EZH1, EZH2, F2RL1, FADD, FAM110C, FAM111A, FAM120A, FAM135A,
FAM168B, FAM171B, FAM174A, FAM20C, FAM219A, FAM220A, FAM76B, FAM91A1, FAR1, FARP1, FAS, FAT1, FBN1, FBN2, FBXO11, FBXO28, FBXO30, FBXO32, FBXO33, FBXO41, FBXW11, FBXW7, FCHO2, FECH, FERRY3,
FGD6, FGF2, FGF5, FGFR3, FHIP2A, FHL2, FILIP1, FKBP14, FKBP1A, FMN2, FMNL2, FMR1, FNDC3A, FNDC3B, FNIP1, FNIP2, FOSL2, FOXG1, FOXN2, FOXN3, FOXO3, FRS2, FRY, FRYL, FST,
FUBP1, FUBP3, FUT8, FXR1, FZD10, FZD4, FZD6, G2E3, G3BP2, GAA, GABARAPL1, GABPB1, GABRA2, GALNT7, GAN, GANAB, GAP43, GART, GATA2, GATA3, GATA6, GATAD2B, GATM, GBP3, GCLC,
GDF11, GDI2, GEMIN2, GFPT2, GGA3, GID4, GIPC1, GIT2, GLCCI1, GLCE, GLRX3, GLS, GLYR1, GNAQ, GNG12, GNPDA1, GNPDA2, GNS, GOLGA1, GOLGA3, GOLGA4, GOLGA7, GOLGA8A, GOLGA8B, GOLM1,
GOLM2, GOLPH3L, GPATCH8, GPBP1L1, GPD2, GPM6B, GPR137B, GPR180, GPRASP3, GPRC5A, GRAMD1B, GRAMD2B, GRAMD4, GREB1L, GREM1, GRHL1, GRHL2, GRIA1, GSE1, GSK3B, GSTA4, GTF2A1, GTF2E2, GTF3C4, GUCY1A1,
GXYLT1, H3-3B, H3-5, HACD3, HACE1, HAND1, HAND2, HAPSTR1, HAS2, HBS1L, HCN2, HDHD2, HDIP1, HECTD1, HECTD2, HECW2, HEG1, HERC4, HERPUD2, HGF, HGSNAT, HIPK1, HIPK3, HIVEP1, HLF,
HMGA2, HMGCR, HMGCS2, HMX3, HNRNPA1, HNRNPA2B1, HNRNPA3, HNRNPH1, HNRNPM, HNRNPU, HOXA9, HOXB8, HOXC8, HOXD1, HOXD10, HOXD13, HP1BP3, HRH1, HSPD1, HTT, HYCC2, IBTK, IDH1, IDH3A, IFITM1,
IFNAR2, IGF2, IGFBP3, IGFBP5, IKZF2, IL10RB, IL1R1, IL2RB, IL6ST, ILF3, IMPA2, ING3, INHBB, INIP, INO80D, INO80E, INSIG1, INSIG2, INSM1, INSR, IPO5, IREB2, IRS2, IRX2, ITCH,
ITGA5, ITGA6, ITGA8, ITGAV, ITGB3, ITM2B, ITM2C, ITPR1, ITPRID2, ITPRIPL2, ITSN2, JADE1, JARID2, JMY, JOSD1, JPT2, JRKL, JUN, KAT2B, KAT6A, KATNIP, KBTBD11-OT1, KCNA1, KCNC4, KCNK1,
KCTD2, KDELR2, KDM2A, KDM4B, KDM7A, KDSR, KHNYN, KIAA1549, KIAA1671, KIF1B, KIF20A, KIF5B, KIFBP, KIT, KITLG, KLC1, KLF2, KLF3, KLF4, KLF5, KLF6, KLHDC10, KLHL11, KLHL14, KLHL15,
KLHL18, KLHL3, KLHL31, KLHL42, KMT5B, KPNA1, KPNA5, LAMA4, LAMP2, LAPTM4A, LARGE1, LARP1, LATS1, LATS2, LBR, LCOR, LDHB, LEPROTL1, LGALS3BP, LGR4, LHFPL2, LHFPL6, LIFR, LIMA1, LIMCH1,
LIN54, LIN7C, LMBR1, LMBR1L, LMNB1, LMO2, LNPK, LONP2, LONRF3, LPAR1, LPL, LPP, LRCH1, LRCH2, LRP1B, LRRC58, LRRC8B, LTAP1, LTBP1, LTBP2, LURAP1L, LYPLA1, LYRM7, LYSMD3, LYSMD4,
MACF1, MACIR, MACROH2A1, MAFG, MAFK, MAL2, MAN1A1, MAN2A1, MAP1B, MAP2K4, MAP3K2, MAP3K20, MAP3K21, MAP4K3, MAP4K4, MAP4K5, MAP9, MAPK1IP1L, MARCHF1, MARCKS, MARK1, MARS1, MAST3, MAST4, MAT2B,
MBD1, MBD2, MBNL1, MBOAT1, MBOAT2, MCL1, MCM2, MCOLN2, MDM2, MEAK7, MECP2, MED13, MED19, MED29, MEF2D, MEIS3, MET, METAP1, METTL2A, METTL2B, MEX3C, MFF, MFHAS1, MIA3, MIB1,
MICU1, MIDEAS, MIER1, MIER3, MIMS1, MIS12, MKLN1, MKRN2, MLLT10, MME, MMP16, MOAP1, MOB3B, MOB4, MOCS2, MORC3, MPHOSPH8, MPP1, MPPED2, MRFAP1L1, MRPL37, MRPS16, MRPS21, MRS2, MRTFB,
MSANTD4, MSH2, MSL1, MSRB2, MTDH, MTF1, MTF2, MTFMT, MTHFD2, MTMR1, MTMR4, MTMR6, MTMR9, MTPN, MTURN, MUCL1, MYCBP2, MYCL, MYEOV, MYH9, MYLIP, MYNN, MYO18A, MYO1B, MYO1C,
MYO5A, MYT1L, N4BP2, NAA15, NAA30, NAALADL2, NAB1, NAB2, NAGA, NAMPT, NAPB, NAPEPLD, NBEA, NBR1, NCK2, NCKAP5, NCOA2, NCOA3, NCOA7, NDFIP1, NDUFA1, NDUFS1, NEBL, NECAP1, NEDD4L,
NEFH, NEFL, NEK7, NEMP1, NEO1, NEXMIF, NF1, NF2, NFAT5, NFATC2IP, NFIA, NFIB, NFIC, NFIX, NFYA, NFYB, NFYC, NHLRC2, NIBAN1, NKAPD1, NKX3-1, NLK, NOL11, NOL4L, NOL7,
NOLC1, NOM1, NOVA1, NPC1, NPNT, NPTN, NPTX1, NR1D2, NR3C1, NRAS, NRF1, NRXN3, NSD2, NSD3, NSMAF, NT5E, NTN4, NUAK2, NUCKS1, NUDT21, NUFIP2, NUP160, NUP43, NUTF2, NXPE3,
OCIAD1, OGFOD1, OLFM1, ONECUT2, OSBPL9, OSGIN2, OTUD3, OTUD4, OTUD6B, OTULIN, P2RY1, P3H3, PAFAH1B1, PAIP1, PAK2, PALLD, PALM2AKAP2, PAM, PANK3, PAPOLA, PAPSS2, PAQR3, PARD3B, PAWR, PAX5,
PAX9, PCDH1, PCDH11X, PCDH11Y, PCDH20, PCDH9, PCED1A, PCGF3, PCMTD1, PCNA, PCNX4, PCTP, PDCD6IP, PDE10A, PDE3B, PDE4D, PDE8A, PDHB, PDPN, PDS5B, PDXDC1, PDZD8, PEAK1, PEAR1, PELI1,
PER2, PEX3, PEX5, PFKM, PFN2, PGAM5, PGRMC2, PHC3, PHLPP2, PHTF2, PI15, PIGA, PIK3C2A, PIK3CB, PIK3R1, PIK3R3, PIKFYVE, PIM1, PIP5K1C, PITPNA, PITPNB, PITPNM2, PKDCC, PKP4, PLAG1,
PLAGL2, PLCL2, PLD1, PLEKHA1, PLEKHA5, PLEKHB2, PLEKHG1, PLEKHG3, PLIN4, PLP2, PLPP3, PLPPR4, PLSCR4, PMEPA1, PMM2, PNISR, PNMA1, PNPO, PNRC2, POFUT3, POLK, POLR1B, POLR2M, PPARA, PPAT,
PPCS, PPIC, PPID, PPIP5K2, PPM1H, PPM1L, PPP1R12A, PPP1R12B, PPP1R12C, PPP1R15B, PPP1R2, PPP1R37, PPP1R3C, PPP1R3D, PPP2R5A, PPP4R2, PPTC7, PRDM15, PRDX3, PRDX5, PRELID3B, PRKAA1, PRKAA2, PRKAB2, PRKCE,
PRNP, PROSER1, PROX1, PRPF40A, PRR16, PSD3, PSMB6, PSMD12, PSMD14, PSMD5, PSME3, PTAFR, PTAR1, PTBP3, PTEN, PTGER4, PTGES2, PTGFRN, PTK2, PTPN11, PTPN12, PTPN3, PTPN4, PTPRG, PTPRJ,
PUS7L, PVR, PWP1, PYGO2, QKI, QSER1, RAB11FIP1, RAB12, RAB14, RAB18, RAB1A, RAB21, RAB29, RAB3B, RAB3C, RAB5A, RAB6A, RAB6B, RAB8B, RABGAP1L, RAC1, RAD21, RALYL, RANBP2, RANBP9,
RAP1A, RAP1B, RAP2A, RAP2B, RAPGEF3, RAPH1, RASAL2, RASSF3, RB1, RBAK, RBBP6, RBFOX1, RBFOX2, RBL2, RBM10, RBM27, RBM39, RBM47, RBPJ, RDH10, RECK, REG1B, REST, REV3L, REXO1,
RFFL, RFX1, RFX7, RGL1, RGS3, RGS5, RHOBTB3, RHPN2, RIC1, RIC3, RICTOR, RMND5A, RNF103, RNF11, RNF125, RNF13, RNF141, RNF157, RNF166, RNF19A, RNF2, RNF214, RNF215, RNF217, RNF38,
RNF4, RNF44, ROBO1, ROBO2, RORA, RPA2, RPE, RPL15, RPL22, RPL22L1, RPL26L1, RPL28, RPL37, RPP30, RPRD2, RPS24, RPS6KA4, RPS6KB1, RPSA, RRBP1, RREB1, RRN3, RSBN1, RTN1, RUNX1T1,
RYBP, RYK, S100A2, S1PR1, SACM1L, SACS, SAMD8, SAR1B, SASH1, SASS6, SATB1, SATB2, SBNO1, SC5D, SCAF11, SCARB2, SCG5, SCML1, SCML2, SCRN1, SDC2, SDE2, SEC24A, SEC62, SEL1L,
SELENOT, SEMA3A, SENP2, SEPTIN8, SERBP1, SERTAD2, SERTAD3, SERTAD4, SESN3, SESTD1, SETD1B, SETD2, SETD5, SETD7, SF1, SFMBT2, SFXN1, SGK1, SGK3, SGPP1, SH2B3, SH3BP4, SH3D19, SH3PXD2A, SHANK3,
SHCBP1, SHE, SHISA5, SHPRH, SIK1, SIK2, SIRAL2, SIRPA, SIRT6, SKI, SKIL, SLAIN1, SLAIN2, SLC11A2, SLC12A2, SLC12A5, SLC16A10, SLC16A6, SLC17A6, SLC1A2, SLC22A9, SLC23A2, SLC24A3, SLC25A10, SLC25A16,
SLC25A32, SLC25A36, SLC25A45, SLC26A2, SLC2A13, SLC2A3, SLC30A7, SLC37A3, SLC38A1, SLC38A2, SLC39A6, SLC40A1, SLC45A3, SLC46A3, SLC4A4, SLC4A7, SLC50A1, SLC6A1, SLC6A14, SLC6A15, SLC7A1, SLC7A11, SLC7A6, SLC9A1, SLC9A2,
SLC9A7, SLFN5, SLMAP, SLX4, SMAD6, SMAD7, SMG1, SMIM11, SMIM12, SMIM14, SMIM26, SMPD1, SMU1, SMURF1, SNAI1, SNAI2, SNAP23, SNAP91, SNAPC1, SNN, SNRPN, SNX10, SNX13, SNX18, SOBP,
SOCS5, SOCS6, SORBS1, SOX11, SOX4, SOX9, SPAG5, SPARC, SPATA2, SPECC1L, SPIDR, SPOCK2, SPOPL, SPRYD4, SPSB1, SQLE, SRD5A1, SREK1, SREK1IP1, SRL, SRP9, SRPK2, SRPRA, SRRM4, SRSF3,
SRXN1, SSBP3, SSR2, SSR3, ST3GAL2, STAG2, STAM, STARD7, STAT2, STAU2, STC1, STEAP2, STEAP3, STIL, STOM, STRN, STRN3, STS, STX11, STX16, STX17, STX6, STXBP1, STYX, SUMF2,
SUN1, SUPT16H, SV2A, SVIP, SYBU, SYN2, SYNDIG1, SYNJ1, SYNJ2BP, SYPL1, SYT1, SYTL5, SZRD1, TAB2, TACC1, TACC2, TAF1, TAF15, TAF5L, TAGAP, TARBP1, TASOR, TBC1D4, TBC1D5, TBC1D8,
TBL1XR1, TCEAL4, TCF4, TCFL5, TCP1, TCTN3, TEAD1, TECPR2, TEF, TENT2, TENT4A, TENT4B, TENT5A, TES, TESK1, TET3, TEX2, TFPI2, TFRC, TGFB1I1, TGFBR1, TGIF1, TGIF2, TGM2, THAP9,
TIA1, TLCD4, TLR4, TM2D2, TM9SF3, TMC7, TMCC1, TMCC3, TMED10, TMED5, TMEM121B, TMEM127, TMEM128, TMEM143, TMEM181, TMEM184B, TMEM242, TMEM255A, TMEM263, TMEM267, TMEM268, TMEM33, TMEM47, TMEM50A, TMEM87A,
TMEM98, TMEM9B, TMF1, TMPO, TMT1A, TMX4, TNFRSF10B, TNFRSF13B, TNFRSF19, TNKS, TNPO1, TNPO3, TNRC6B, TNS1, TOB1, TOB2, TOMM20, TOP1, TOR1AIP2, TOR1B, TP53, TPCN1, TPD52, TPM1, TPM4,
TPMT, TPPP, TRAF3, TRAFD1, TRAK1, TRAK2, TRAM2, TRAPPC2, TRIAP1, TRIM25, TRIM36, TRIO, TRIP11, TRIP13, TRNT1, TSC1, TTC17, TTC28, TTC9, TTPAL, TTYH3, TULP4, TXLNA, TXNIP, TXNL1,
TXNRD1, UBAC2, UBE2D1, UBE2G1, UBE2Q2, UBE2W, UBE2Z, UBE3A, UBIAD1, UBTD2, UBXN1, UBXN4, UGP2, ULBP2, ULK1, UPF2, UQCRB, USF2, USP11, USP21, USP25, USP28, USP31, USP34, USP44,
USP45, USP46, USP9X, UST, UTP15, UVRAG, VAMP2, VAT1, VCF1, VCL, VCPKMT, VEZF1, VEZT, VMA21, VMP1, VPS18, VPS36, VPS37B, VPS4B, VPS50, VPS54, VSIG10, WASF3, WASHC5, WASL,
WDFY3, WDR20, WDR26, WDR43, WDR72, WDR76, WDR81, WEE1, WNT5A, WRNIP1, WWP2, XBP1, XKR7, XPNPEP3, XRN1, XYLT2, YAP1, YIPF4, YIPF5, YOD1, YTHDF3, YWHAH, ZBTB10, ZBTB11, ZBTB18,
ZBTB20, ZBTB34, ZBTB7A, ZC2HC1A, ZCCHC14, ZCCHC2, ZDHHC21, ZDHHC5, ZDHHC6, ZEB2, ZFAND5, ZFAND6, ZFC3H1, ZFHX3, ZFHX4, ZFYVE21, ZHX1, ZHX2, ZMAT3, ZMIZ1, ZNF121, ZNF140, ZNF148, ZNF207, ZNF217,
ZNF224, ZNF24, ZNF253, ZNF260, ZNF264, ZNF267, ZNF273, ZNF292, ZNF322, ZNF365, ZNF430, ZNF469, ZNF506, ZNF507, ZNF512B, ZNF516, ZNF521, ZNF530, ZNF532, ZNF595, ZNF654, ZNF689, ZNF711, ZNF714, ZNF721,
ZNF772, ZNF776, ZNF804A, ZNF813, ZNF827, ZNF92, ZNRF2, ZRANB2, ZSCAN12, ZSCAN18, ZSCAN29

microRNA: hsa-miR-92b-3p
